# Cornelia de Lange syndrome 4

Organism: Homo sapiens
Source: GenCC gene-disease validity submissions

Genes (1):
- RAD21 (RAD21 cohesin complex component): moderate (autosomal dominant, Ambry Genetics); strong (autosomal dominant, Labcorp Genetics (formerly Invitae)) PMID:300826 PMID:604358; definitive (autosomal dominant, G2P) PMID:22633399 PMID:24378232; strong (autosomal dominant, PanelApp Australia) PMID:14638363 PMID:25575569

Identifier: MONDO:0013864
